Organism: Homo sapiens
Source: miEAA, NPInter precursor

microRNAs (3):
- hsa-mir-320a
- hsa-mir-6807
- hsa-mir-98

microRNA set: NARG2
